# skeletal myofibril assembly

Organism: Mus musculus
Source: Gene Ontology annotations
Aspect: biological process
Evidence codes: IMP mutant phenotype

The process whose specific outcome is the progression of the skeletal myofibril over time, from its formation to the mature structure. A skeletal myofibril is a myofibril specific to skeletal muscle cells.

Genes annotated directly (2):
- Cflar (CASP8 and FADD-like apoptosis regulator): involved in, IMP PMID:21364645
- Plec (plectin): involved in, IMP (part of skeletal muscle fiber development) PMID:24487589

Further genes annotated to more specific terms (7):
Ttn, Actc1, Prox1, Acta1, Myh11, Lmod3, Tcap

Identifier: GO:0014866
Parent terms: is a myofibril assembly
Child terms with annotated genes: skeletal muscle thin filament assembly (6); skeletal muscle myosin thick filament assembly (3)
